Organism: Homo sapiens
Source: Probes & Drugs

Targets (5):
- HDAC1 (histone deacetylase 1): cellular pActivity 5.71
- HDAC11 (histone deacetylase 11): cellular pActivity 5.33
- HDAC2 (histone deacetylase 2): cellular pActivity 5.25
- HDAC6 (histone deacetylase 6): cellular pActivity 8.1
- HDAC8 (histone deacetylase 8): cellular pActivity 6.12

Compound: PD084306
